Phenotype: abnormal foregut endoderm
Species: Xenopus laevis
Database: Xenbase phenotype annotations
Description: Abnormality of foregut endoderm.
Identifier: XPO:0100410
Synonyms: abnormality of foregut endoderm

Genes whose perturbation gives this phenotype (1):
- rab7a.L (RAB7A, member RAS oncogene family L homeolog): morpholino injection PMID:34096568
